Gene list: MITOCHONDRIAL COMPLEX I DEFICIENCY
Species: Homo sapiens
Database: Enrichr library ClinVar 2025
Set type: genes associated with a disease
Resource: https://www.ncbi.nlm.nih.gov/clinvar/

Genes (39):
- NDUFS8 (NADH:ubiquinone oxidoreductase core subunit S8)
- TIMMDC1 (translocase of inner mitochondrial membrane domain containing 1)
- NDUFAF4 (NADH:ubiquinone oxidoreductase complex assembly factor 4)
- NDUFS4 (NADH:ubiquinone oxidoreductase subunit S4)
- NDUFA12 (NADH:ubiquinone oxidoreductase subunit A12)
- TMEM126B (transmembrane protein 126B)
- ACAD9 (acyl-CoA dehydrogenase family member 9)
- GAMT (guanidinoacetate N-methyltransferase)
- NDUFV1 (NADH:ubiquinone oxidoreductase core subunit V1)
- NDUFAF6 (NADH:ubiquinone oxidoreductase complex assembly factor 6)
- NDUFAF2 (NADH:ubiquinone oxidoreductase complex assembly factor 2)
- NDUFB9 (NADH:ubiquinone oxidoreductase subunit B9)
- NDUFA8 (NADH:ubiquinone oxidoreductase subunit A8)
- NDUFAF1 (NADH:ubiquinone oxidoreductase complex assembly factor 1)
- TCIRG1 (T cell immune regulator 1, ATPase H+ transporting V0 subunit a3)
- NDUFAF8 (NADH:ubiquinone oxidoreductase complex assembly factor 8)
- NDUFS6 (NADH:ubiquinone oxidoreductase subunit S6)
- SLC25A10 (solute carrier family 25 member 10)
- NDUFS2 (NADH:ubiquinone oxidoreductase core subunit S2)
- NDUFB3 (NADH:ubiquinone oxidoreductase subunit B3)
- NDUFA6 (NADH:ubiquinone oxidoreductase subunit A6)
- FOXRED1 (FAD dependent oxidoreductase domain containing 1)
- NDUFAF5 (NADH:ubiquinone oxidoreductase complex assembly factor 5)
- NDUFV2 (NADH:ubiquinone oxidoreductase core subunit V2)
- NDUFAF3 (NADH:ubiquinone oxidoreductase complex assembly factor 3)
- NDUFA13 (NADH:ubiquinone oxidoreductase subunit A13)
- ERCC8 (ERCC excision repair 8, CSA ubiquitin ligase complex subunit)
- NDUFS7 (NADH:ubiquinone oxidoreductase core subunit S7)
- NDUFA11 (NADH:ubiquinone oxidoreductase subunit A11)
- NDUFB8 (NADH:ubiquinone oxidoreductase subunit B8)
- MTFMT (mitochondrial methionyl-tRNA formyltransferase)
- NUBPL (NUBP iron-sulfur cluster assembly factor, mitochondrial)
- NDUFB11 (NADH:ubiquinone oxidoreductase subunit B11)
- NDUFA2 (NADH:ubiquinone oxidoreductase subunit A2)
- NDUFS3 (NADH:ubiquinone oxidoreductase core subunit S3)
- NDUFA10 (NADH:ubiquinone oxidoreductase subunit A10)
- NDUFA1 (NADH:ubiquinone oxidoreductase subunit A1)
- NDUFA9 (NADH:ubiquinone oxidoreductase subunit A9)
- NDUFS1 (NADH:ubiquinone oxidoreductase core subunit S1)
